# Congenital anomalies of genital organs

Organism: Homo sapiens
Source: Enrichr library PheWeb 2019
Set type: genes mapped to variants associated with a trait
Resource: http://pheweb.sph.umich.edu/

Genes (13):
ADCY1 CCND2 CLPB EPHB1 GPM6A LDLRAD3 MAFB MANEA MATN1 MPHOSPH6 PAPOLA SH3BP4 WSCD1
